Disease: chromosome 5q deletion syndrome
Species: Xenopus tropicalis
Database: Alliance of Genome Resources disease annotations
Description: A chromosomal deletion syndrome characterized by severe macrocytic anemia erythroid hypoplasia in the bone marrow, hypolobated micromegakaryocytes and that has material basis in somatic deletion of 1 allele of the RPS14, MIR145, MIR146A and/or DDX41 genes on chromosome 5q.
Identifier: DOID:0090016
Synonyms: 5q deletion syndrome; 5q- syndrome; 5q- syndrome, refractory macrocytic anemia due to 5q deletion; MYELODYSPLASTIC SYNDROME ASSOCIATED WITH ISOLATED DEL(5Q); myelodysplastic syndrome associated with isolated del(5q) chromosome abnormality
Parent terms: is a chromosomal deletion syndrome; is a macrocytic anemia
Evidence codes: IEA electronic annotation

Associated genes (2):
- LOC101734132 (Krueppel-like factor 1): marker via orthology, IEA based on KLF1 (Hsa)
- rps14 (ribosomal protein S14): implicated via orthology, IEA based on RPS14 (Hsa), rps14 (Dre)
